Compound: PD183314
Species: Homo sapiens
Database: Probes & Drugs

Targets (4):
- ADRA2B (adrenoceptor alpha 2B): biochemical pActivity 6.08
- ADRA2C (adrenoceptor alpha 2C): biochemical pActivity 6.08
- PNMT (phenylethanolamine N-methyltransferase): biochemical pActivity 5.85
- ADRA2A (adrenoceptor alpha 2A): biochemical pActivity 6.08
